Organism: Arabidopsis thaliana
Source: Gene Ontology annotations
Aspect: biological process
Evidence codes: IBA biological aspect of ancestor

Genes annotated directly (2):
- AT3G17712 (uncharacterized protein): involved in, IBA
- AT3G17740 (uncharacterized protein): involved in, IBA

Further genes annotated to more specific terms (18):
AT2G17975, AT2G18940, CP29, ECT10, ECT2, ECT3, ECT4, ECT5, ECT8, LARP1a, MRL1, PAB2, PDE338, PEL1, PGR3, RBP31, UBA1A, UBA2A

GO term: negative regulation of RNA catabolic process
Any process that stops, prevents or reduces the frequency, rate or extent of RNA catabolic process.
Identifier: GO:1902369
Synonyms: down regulation of RNA breakdown; down regulation of RNA catabolic process; down regulation of RNA catabolism; down regulation of RNA degradation; down-regulation of RNA breakdown; down-regulation of RNA catabolic process
Parent terms: is a negative regulation of catabolic process; is a negative regulation of RNA metabolic process
Regulates: negatively regulates RNA catabolic process
Child terms with annotated genes: RNA stabilization (17); negative regulation of mRNA catabolic process (15)
